Organism: Homo sapiens
Source: Probes & Drugs

Targets (18):
- ADRA1A (adrenoceptor alpha 1A): agonist
- ADRA2A (adrenoceptor alpha 2A): agonist
- FBXO3 (F-box protein 3): biochemical pActivity 4.75
- ADRA1B (adrenoceptor alpha 1B): agonist
- ADRA1D (adrenoceptor alpha 1D): agonist
- FFP: biochemical pActivity 4.65
- PTGS1 (prostaglandin-endoperoxide synthase 1): biochemical pActivity 4.67
- BLM (BLM RecQ like helicase): biochemical pActivity 5.48
- HPGD (15-hydroxyprostaglandin dehydrogenase): biochemical pActivity 4.45
- MAPT (microtubule associated protein tau): biochemical pActivity 4.72
- TDP1 (tyrosyl-DNA phosphodiesterase 1): biochemical pActivity 4.95
- F2 (coagulation factor II, thrombin): biochemical pActivity 5.55
- ADORA3 (adenosine A3 receptor): biochemical pActivity 6.0
- KDR (kinase insert domain receptor): biochemical pActivity 5.52
- WRN (WRN RecQ like helicase): biochemical pActivity 6.0
- ALDH1A1 (aldehyde dehydrogenase 1 family member A1): biochemical pActivity 4.6
- ADRA2B (adrenoceptor alpha 2B): agonist
- ADRA2C (adrenoceptor alpha 2C): agonist

Compound: Indigotindisulfonic Acid
